Neotamias cinereicollis: curated Gene Ontology annotations
Source: UniProt-GOA
Evidence codes: ISS sequence or structural similarity

mitochondrial inner membrane (cellular component, GO:0005743)
- MT-CO2 (Cytochrome c oxidase subunit 2): located in, ISS
- MT-CYB (Cytochrome b): located in, ISS

respiratory chain complex IV (cellular component, GO:0045277)
- MT-CO2: part of, ISS

cytochrome-c oxidase activity (molecular function, GO:0004129)
- MT-CO2: enables, ISS; contributes to, ISS
